Organism: Homo sapiens
Source: miEAA, miRTarBase mature

microRNAs (90):
hsa-miR-6794-3p, hsa-miR-4767, hsa-miR-7114-3p, hsa-miR-5683, hsa-miR-4469, hsa-miR-571, hsa-miR-3922-3p, hsa-miR-8075, hsa-miR-199b-3p, hsa-miR-4699-3p, hsa-miR-6744-3p, hsa-miR-4757-5p, hsa-miR-6832-3p, hsa-miR-485-5p, hsa-miR-638, hsa-miR-3679-5p, hsa-miR-4685-3p, hsa-miR-219a-1-3p, hsa-miR-448, hsa-miR-3176, hsa-miR-4423-5p, hsa-miR-629-3p, hsa-miR-1231, hsa-miR-4713-3p, hsa-miR-670-3p,
hsa-miR-199a-3p, hsa-miR-4519, hsa-miR-338-5p, hsa-miR-3609, hsa-miR-3190-5p, hsa-miR-769-3p, hsa-miR-4444, hsa-miR-124-3p, hsa-miR-6818-5p, hsa-miR-3928-3p, hsa-miR-1243, hsa-miR-93-5p, hsa-miR-6858-5p, hsa-miR-548t-5p, hsa-miR-4287, hsa-miR-3915, hsa-miR-1185-5p, hsa-miR-3688-3p, hsa-miR-206, hsa-miR-7843-3p, hsa-miR-6878-3p, hsa-miR-127-5p, hsa-miR-204-5p, hsa-miR-3129-5p, hsa-miR-656-5p,
hsa-miR-1261, hsa-miR-891a-5p, hsa-miR-125b-5p, hsa-miR-541-5p, hsa-miR-513a-3p, hsa-miR-4668-3p, hsa-miR-548ah-5p, hsa-miR-5010-3p, hsa-miR-3140-3p, hsa-miR-548m, hsa-miR-4312, hsa-miR-513c-3p, hsa-miR-450b-3p, hsa-miR-7113-3p, hsa-miR-582-3p, hsa-miR-6845-3p, hsa-miR-211-5p, hsa-miR-936, hsa-miR-5692a, hsa-miR-4639-3p, hsa-miR-222-5p, hsa-miR-3978, hsa-miR-8060, hsa-miR-6867-3p, hsa-miR-4689,
hsa-miR-140-3p, hsa-miR-3160-3p, hsa-miR-147a, hsa-miR-1224-5p, hsa-miR-3124-3p, hsa-miR-4502, hsa-miR-98-5p, hsa-miR-4713-5p, hsa-miR-523-3p, hsa-miR-1238-3p, hsa-miR-6077, hsa-miR-3606-3p, hsa-miR-578, hsa-miR-1180-5p, hsa-miR-548az-5p

microRNA set: STC2
